Organism: Homo sapiens
Source: MSigDB 2026.2.Hs, Human Phenotype Ontology

Members (406):
OPA1, IDUA, ATP6V1A, ATXN3, PLAU, ANXA11, SPTLC1, PRKCG, AGK, UBAP1, FUS, MT-ATP6, CACNA1B, MT-TE, RBM28, MT-TK, SDHD, EPG5, GABRB2, TMEM240, EP300, XPA, CMPK2, CTSA, FBXO28,
ATXN10, GABRB3, ATXN2, GBE1, JAM2, AUH, ALDH18A1, TRPM7, MT-ND5, TYROBP, PARK7, CCNF, FTL, PPP2R2B, SUMF1, ABCB7, DEPDC5, MAPK10, OPTN, CNTNAP2, UBQLN2, GNAS, PRICKLE1, ERBB4, ALDH3A2,
JPH3, COASY, GALC, TINF2, LRP12, MT-TL1, AP5Z1, TP53, GALT, PDGFB, DHDDS, ATN1, BRAF, PDE10A, CST3, NOTCH2NLC, MFN2, VPS35, CTNS, SNCA, MATR3, HCN1, RNASEH1, RAB39B, SCN1A,
EIF4G1, ERCC2, UBA5, UFSP2, KCNB1, COQ7, ABCD1, PRRT2, SCN2A, DNAJC6, LYST, COG2, PSEN1, TARDBP, TIMMDC1, ACTL6B, NOTCH3, MT-TV, FZR1, NAGLU, GCH1, RAB27A, PDGFRB, APOL2, HNRNPA1,
LMNB1, TUBA4A, SYNJ1, LIG3, APP, SLC39A14, TREM2, NR4A2, SERPINI1, SLC7A6OS, L1CAM, PANK2, DCTN1, NDP, PPIB, MT-CO1, XPR1, CPLX1, CACNA1A, SQSTM1, CARS2, HNRNPA2B1, CP, ARSA, PRDX1,
EPM2A, PDHA1, NBN, KCNH5, TREX1, CUX2, DRD3, CDK19, GABRA5, LAMB1, PPP3CA, PRKAR1A, IRF6, STARD7, NTRK2, DNAJC5, SMPD1, MT-ND1, PFN1, UNC13A, POLR3K, CSF1R, SLC2A3, CTC1, SLC1A3,
SCN3A, ATRX, KCNQ2, KMT2A, SZT2, ABAT, TLR3, PRKN, KIF1C, ATP1A3, CTSD, SYNGAP1, NEK1, SDHA, ADH1C, FTH1, NKX2-1, SNCB, MAP2K1, RRM2B, HTT, FA2H, ATP1A2, CISD2, MT-TH,
EEF1A2, HGSNAT, KARS1, HEXA, MT-TW, PLP1, RTN4R, KCNQ3, HIBCH, PACS2, ARHGEF15, DNM1L, SLC2A1, FUCA1, RNU4ATAC, KCNC1, SCARB2, APOE, CLTC, PARS2, ITM2B, ATP13A2, HNF4A, MTFMT, NPC1,
DAOA, GRIN2A, DNAJC13, CYLD, PRDM8, TOMM40, TBC1D24, GRN, RRP12, VPS13A, MTHFR, CLN8, RPS6KC1, WDR45, DNM1, MLC1, ATP7B, ROGDI, TIMM8A, AARS2, PMPCA, CBLIF, DGUOK, TUBB4A, PODXL,
GRIN2D, SLC38A3, SPAST, CDH23, KCTD7, CSTB, NPC2, HEPACAM, EIF2B5, PDE11A, PRKAR1B, MT-TL2, MCOLN1, GCDH, PTS, PPT1, HTRA2, TBP, NUS1, AP3B2, CHCHD10, PRNP, AARS1, DCAF17, TWNK,
SYN2, TTPA, USP8, VCP, CLN5, ZFYVE26, MICOS13, DAO, SLC1A2, NR3C1, FGF12, ATP6V1E1, GALK1, YWHAG, MYORG, MT-ATP8, FOXG1, TIA1, MT-TC, NAA60, PSAP, CTSF, MFSD8, ADA2, SPG11,
ATXN7, KCNC2, UCHL1, FMR1, STUB1, DALRD3, SLC13A3, SNCAIP, SPG21, ERCC8, QDPR, VAPB, SOD1, VPS13C, SCN8A, CFAP43, KCNA2, MT-TS2, MME, HMBS, MT-ND4, GLE1, ASAH1, TYMP, SDHAF1,
NDUFA1, ATP6V0A2, BSCL2, SLC9A6, GIGYF2, ACTB, CELF2, GBA2, GABRA2, IARS2, SDHB, CPT1C, ERCC6, MAPT, SGPL1, MT-CO3, MT-CYB, DLAT, NHLRC1, SNORD118, MT-CO2, HEXB, ANG, AQP4, GLB1,
RHOBTB2, AMACR, ATXN8OS, CLN6, CUBN, TSPOAP1, SLC44A1, SORL1, CNKSR2, CHI3L1, CHMP2B, PLA2G6, SAMD9L, POLG, MMACHC, SLC13A5, USP48, NDUFA6, GOSR2, GBA1, HSD17B10, ERCC4, NEFH, MPO, NECAP1,
PINK1, FBXO7, MT-TS1, MT-ND6, GLT8D1, GDAP2, LRRK2, MBTPS2, RAB32, APTX, CYFIP2, PLEKHG4, HLA-DQB1, NRAS, TAF15, TRAK1, C19orf12, CLN3, HTRA1, DARS2, CFAP410, CYP27A1, UBTF, CHCHD2, GM2A,
FIG4, CERS1, HTR2A, MECP2, GABRG2, TBK1, CYC1, AASS, C9orf72, COL4A1, DNMT1, GABBR2, PSEN2, TMEM106B, LRPPRC, PNPLA6, MT-TF, TTR, MDGA2, RNF216, PRPH, COX6B1, MT-TT, GPRC5B, CACNA2D1,
WFS1, SLC20A2, RAB3A, MT-TQ, CREBBP, CHD2

Gene list: HP_MENTAL_DETERIORATION
Mental deterioration. Loss of previously present mental abilities, generally in adults. [https://orcid.org/0000-0002-0736-9199]
Exact source: HP:0001268
